Organism: Mus musculus
Source: Alliance of Genome Resources disease annotations
Evidence codes: IEA electronic annotation

Associated genes (3):
- Cyfip1 (cytoplasmic FMR1 interacting protein 1): implicated via orthology, IEA based on Cyfip (Dme)
- Cyfip2 (cytoplasmic FMR1 interacting protein 2): implicated via orthology, IEA based on Cyfip (Dme)
- Ube3a (ubiquitin protein ligase E3A): implicated via orthology, IEA based on Ube3a (Dme)

Disease: chromosome 15q11.2 deletion syndrome
A chromosomal deletion syndrome that is characterized by intellectual disability, dysmorphic facies, psychiatric illness and autism spectrum disorder, has material basis in autosomal dominant inheritance of partial deletion of the long arm of chromosome 15.
Identifier: DOID:0060393
Synonyms: 15q11.2 microdeletion; 15q11.2 microdeletion syndrome; chromosome 15q11-q13 duplication syndrome; duplication 15q11-q13 syndrome
Parent terms: is a autosomal dominant disease; is a chromosomal deletion syndrome; is a intellectual disability
